Organism: Drosophila melanogaster
Source: FlyBase phenotype annotations (phenotypic class, or the anatomical structure affected)

Genes whose perturbation gives this phenotype (1):
- sli (slit): sli<k04807b> (adult stage, ectopic) PMID:31606342

Further genes annotated to more specific terms (3):
ato, brat, PlexA

Phenotype: T neuron
Intrinsic columnar neuron of the optic lobe that has its cell body in the posterior part of the optic lobe and a cell body fiber that bifurcates in the second optic chiasma (Fischbach and Dittrich, 1989). It has two branches, each targeting a different neuropil adjacent to the second optic chiasma (lobula, lobula plate and medulla) (Fischbach and Dittrich, 1989).
Identifier: FBbt:00003726
Parent terms: is a optic lobe intrinsic columnar neuron
Child terms with annotated genes: T4 neuron (3); T5 neuron (2)
